Disease: snowflake vitreoretinal degeneration
Species: Danio rerio
Database: Alliance of Genome Resources disease annotations
Description: An eye degenerative disease characterized by fibrillar degeneration of the vitreous humor, early-onset cataract, minute crystalline deposits in the neurosensory retina, and retinal detachment that has material basis in heterozygous mutation in KCNJ13 on chromosome 2q37.1.
Identifier: DOID:0111570
Synonyms: snowflake degeneration in hereditary vitreoretinal degeneration; SVD; vitreoretinal degeneration, Snowflake type
Parent terms: is a autosomal dominant disease; is a retinal degeneration; is a eye degenerative disease
Evidence codes: IEA electronic annotation

Associated genes (1):
- kcnj13 (potassium inwardly rectifying channel subfamily J member 13): implicated via orthology, IEA based on KCNJ13 (Hsa)
